Organism: Aspergillus nidulans FGSC A4
Source: Gene Ontology annotations
Aspect: molecular function
Evidence codes: IEA electronic annotation

Genes annotated directly (2):
- ANIA_02175 (GMC family oxidoreductase): enables, IEA
- ANIA_07890 (uncharacterized protein): enables, IEA

GO term: beta-D-glucose oxidase activity
Catalysis of the reaction: beta-D-glucose + O2 = D-glucono-1,5-lactone + H2O2.
Identifier: GO:0046562
Synonyms: glucose oxidase activity
Parent terms: is a hexose oxidase activity
